Organism: Homo sapiens
Source: miEAA, TransmiR Transcription factors precursor

microRNAs (3):
- hsa-mir-10396a
- hsa-mir-3648-2
- hsa-mir-4485

microRNA set: SETX
